Organism: Homo sapiens
Source: Harmonizome dataset HMDB Metabolites of Enzymes
Set type: metabolite
Association: protein-metabolite associations by manual literature curation
Measurement: association by literature curation

Genes (19):
GUSB, UGT1A1, UGT1A10, UGT1A3, UGT1A4, UGT1A5, UGT1A6, UGT1A7, UGT1A8, UGT1A9, UGT2A1, UGT2A3, UGT2B10, UGT2B11, UGT2B15, UGT2B17, UGT2B28, UGT2B4, UGT2B7

Set: Retinyl beta-glucuronide
Link: http://www.hmdb.ca/metabolites/HMDB10340
